Organism: Homo sapiens
Source: miEAA, miRBase Seed family mature

microRNAs (1):
hsa-miR-621

microRNA set: GCUAGCA
